Organism: Escherichia coli K-12
Source: Gene Ontology annotations
Aspect: molecular function
Evidence codes: IBA biological aspect of ancestor; IDA direct assay; IEA electronic annotation; IMP mutant phenotype

Genes annotated directly (1):
- lipB: enables, IDA PMID:15642479; IMP PMID:9218413; IEA; IBA

GO term: lipoyl(octanoyl) transferase activity
Catalysis of the reaction: L-lysyl-[protein] + octanoyl-[ACP] = H+ + holo-[ACP] + N6-octanoyl-L-lysyl-[protein].
Identifier: GO:0033819
Synonyms: lipoate/octanoate transferase activity; lipoyl (octanoyl)-acyl carrier protein:protein transferase activity; lipoyl (octanoyl)-acyl-carrier-protein-protein N-lipoyltransferase activity; octanoyl-acyl carrier protein-protein N-octanoyltransferase activity; octanoyl-acyl-carrier-protein-protein N-octanoyltransferase activity; octanoyl-acyl-carrier-protein:protein N-octanoyltransferase activity
Parent terms: is a acyltransferase activity, transferring groups other than amino-acyl groups; is a catalytic activity, acting on a protein
